alkanesulfonate catabolic process
Escherichia coli K-12, Gene Ontology annotations

The chemical reactions and pathways resulting in the breakdown of alkanesulfonates, the anion of alkanesulfonic acids, sulfonic acid derivatives containing an aliphatic hydrocarbon group.

Identifier: GO:0046306
Synonyms: alkanesulfonate breakdown; alkanesulfonate catabolism; alkanesulfonate degradation; alkanesulphonate catabolic process; alkanesulphonate catabolism
Parent terms: is a alkanesulfonate metabolic process; is a sulfur compound catabolic process
Child terms with annotated genes: taurine catabolic process (1)
Aspect: biological process
Evidence codes: IBA biological aspect of ancestor; IDA direct assay; IEA electronic annotation; IMP mutant phenotype

Genes annotated directly (3):
- rutA (pyrimidine monooxygenase RutA): involved in, IBA
- ssuD (FMNH2-dependent alkanesulfonate monooxygenase): acts upstream of or within, IMP PMID:10506196 | involved in, IDA PMID:10480865; IBA
- ssuE (NADPH-dependent FMN reductase): acts upstream of or within, IMP PMID:10506196 | involved in, IDA PMID:10480865; IEA

Complexes and other annotated entities (2):
- Alkanesulfonate monooxygenase complex: involved in, IDA PMID:10480865
- FMN reductase complex: involved in, IDA PMID:10480865

Further genes annotated to more specific terms (1):
- tauD (taurine dioxygenase)
